oleic acid binding (GO:0070538)
Homo sapiens, miEAA, GO Annotations indirect mature

microRNAs (29):
hsa-miR-30d-3p, hsa-miR-3907, hsa-miR-4703-3p, hsa-miR-192-3p, hsa-miR-6847-5p, hsa-miR-622, hsa-miR-26b-5p, hsa-miR-30e-3p, hsa-miR-4776-3p, hsa-miR-8077, hsa-miR-3125, hsa-miR-1252-3p, hsa-miR-1260b, hsa-miR-5680, hsa-miR-511-3p, hsa-miR-3678-3p, hsa-miR-2467-3p, hsa-miR-4733-5p, hsa-miR-30a-3p, hsa-miR-1827, hsa-miR-1-3p, hsa-miR-769-5p, hsa-miR-4663, hsa-miR-4785, hsa-miR-4762-5p,
hsa-miR-7160-5p, hsa-miR-662, hsa-miR-3916, hsa-miR-6859-5p
